GO term: regulation of developmental growth
Species: Sus scrofa
Database: Gene Ontology annotations
Description: Any process that modulates the frequency, rate or extent of developmental growth.
Identifier: GO:0048638
Parent terms: is a regulation of growth; is a regulation of developmental process
Regulates: regulates developmental growth
Child terms with annotated genes: regulation of synaptic assembly at neuromuscular junction (4); regulation of axon extension (26); regulation of multicellular organism growth (12); regulation of skeletal muscle tissue regeneration (6); regulation of organ growth (23); regulation of skeletal muscle tissue growth (3); positive regulation of developmental growth (57); negative regulation of developmental growth (21); regulation of collateral sprouting (5); regulation of branch elongation involved in ureteric bud branching (1); regulation of chondrocyte hypertrophy (1); regulation of dendrite extension (11); regulation of trophectodermal cell proliferation (1); regulation of epithelium regeneration (1); regulation of cardiac muscle tissue regeneration (1); regulation of antral ovarian follicle growth (1)
Aspect: biological process
Evidence codes: IEA electronic annotation

Genes annotated directly (2):
- NIPBL (NIPBL cohesin loading factor): involved in, IEA
- PLXNA3 (plexin A3): involved in, IEA

Further genes annotated to more specific terms (96):
- EFNA5 (ephrin A5)
- SMAD7 (SMAD family member 7)
- NTN1 (netrin 1)
- RASAL1 (RAS protein activator like 1)
- SEMA3G (semaphorin 3G)
- ZP3 (zona pellucida glycoprotein 3)
- EDN1 (endothelin 1)
- NOTCH1 (notch receptor 1)
- ABHD17A (abhydrolase domain containing 17A, depalmitoylase)
- VEGFA (vascular endothelial growth factor A)
- ZFYVE27 (zinc finger FYVE-type containing 27)
- SEMA4D (semaphorin 4D)
- MAP3K13 (mitogen-activated protein kinase kinase kinase 13)
- DIP2B (disco interacting protein 2 homolog B)
- RIMS1 (regulating synaptic membrane exocytosis 1)
- PLS1 (plastin 1)
- CDKL3 (cyclin dependent kinase like 3)
- NEDD4L (NEDD4 like E3 ubiquitin protein ligase)
- LIN7A (lin-7 homolog A, crumbs cell polarity complex component)
- ULK1 (unc-51 like autophagy activating kinase 1)
- CSF2 (colony stimulating factor 2)
- LATS1 (large tumor suppressor kinase 1)
- YAP1 (Yes1 associated transcriptional regulator)
- MAP2 (microtubule associated protein 2)
- RTN4R (reticulon 4 receptor)
- MT3 (metallothionein 3)
- CPNE6 (copine 6)
- LEP (leptin)
- VIM (vimentin)
- SMO (smoothened, frizzled class receptor)
- ABL1 (ABL proto-oncogene 1, non-receptor tyrosine kinase)
- DLL1 (delta like canonical Notch ligand 1)
- SPAAR (small regulatory polypeptide of amino acid response)
- SEMA3A (semaphorin 3A)
- EPHA7 (EPH receptor A7)
- BMP10 (bone morphogenetic protein 10)
- RTN4 (reticulon 4)
- CDH2 (cadherin 2)
- MEF2C (myocyte enhancer factor 2C)
- PPARD (peroxisome proliferator activated receptor delta)
- SYT4 (synaptotagmin 4)
- MSTN (myostatin)
- EZR (ezrin)
- SIN3A (SIN3 transcription regulator family member A)
- DUSP10 (dual specificity phosphatase 10)
- WT1 (WT1 transcription factor)
- FTO (FTO alpha-ketoglutarate dependent dioxygenase)
- GSK3A (glycogen synthase kinase 3 alpha)
- TWF2 (twinfilin actin binding protein 2)
- WWC3 (WWC family member 3)
- TBX20 (T-box transcription factor 20)
- SIX4 (SIX homeobox 4)
- PROX1 (prospero homeobox 1)
- MYOD1 (myogenic differentiation 1)
- WWC2 (WW and C2 domain containing 2)
- SEMA7A (semaphorin 7A)
- STAT5B (signal transducer and activator of transcription 5B)
- JUP (junction plakoglobin)
- TGFBR1 (transforming growth factor beta receptor 1)
- LIN7B (lin-7 homolog B, crumbs cell polarity complex component)
- STAT5A (signal transducer and activator of transcription 5A)
- PLXNA4 (plexin A4)
- SOD1 (superoxide dismutase 1)
- RBP4 (retinol binding protein 4)
- VIL1 (villin 1)
- SYT2 (synaptotagmin 2)
- SYT3 (synaptotagmin 3)
- GHSR (growth hormone secretagogue receptor)
- CAPN3 (calpain 3)
- DUSP6 (dual specificity phosphatase 6)
- ACACB (acetyl-CoA carboxylase beta)
- PIM1 (Pim-1 proto-oncogene, serine/threonine kinase)
- CPNE9 (copine family member 9)
- ULK2 (unc-51 like autophagy activating kinase 2)
- GHRHR (growth hormone releasing hormone receptor)
- PDZD11 (PDZ domain containing 11)
- PPIB (peptidylprolyl isomerase B)
- APP (amyloid beta precursor protein)
- NRP1 (neuropilin 1)
- ERBB4 (erb-b2 receptor tyrosine kinase 4)
- WWC1 (WW and C2 domain containing 1)
- PLAA (phospholipase A2 activating protein)
- ISLR (immunoglobulin superfamily containing leucine rich repeat)
- LATS2 (large tumor suppressor kinase 2)
- ACTN3 (actinin alpha 3)
- GOLGA4 (golgin A4)
- ISLR2 (immunoglobulin superfamily containing leucine rich repeat 2)
- ZFPM2 (zinc finger protein, FOG family member 2)
- MUL1 (mitochondrial E3 ubiquitin protein ligase 1)
- POU4F2 (POU class 4 homeobox 2)
- CDKN1A (cyclin dependent kinase inhibitor 1A)
- SYT1 (synaptotagmin 1)
- TBX5 (T-box transcription factor 5)
- DSCAM (DS cell adhesion molecule)
- MYOZ1 (myozenin 1)
- MYCBP2 (MYC binding protein 2)
